Organism: Homo sapiens
Source: TFLink, small- and large-scale evidence (part 1 of 4)

Targets (13998):
A1BG, A4GALT, AAAS, AACS, AADAT, AAGAB, AAK1, AAMDC, AAMP, AANAT, AAR2, AARD, AARS1, AARS2, AARSD1, AASDH, AASDHPPT, AATF, ABAT, ABCA1, ABCA2, ABCA3, ABCA4, ABCA5, ABCA7,
ABCB10, ABCB4, ABCB6, ABCB8, ABCB9, ABCC1, ABCC10, ABCC11, ABCC12, ABCC3, ABCC4, ABCC5, ABCC8, ABCC9, ABCD1, ABCD2, ABCD3, ABCD4, ABCE1, ABCF1, ABCF2, ABCF3, ABCG1, ABCG2, ABCG4,
ABHD1, ABHD10, ABHD11, ABHD12, ABHD12B, ABHD13, ABHD14A, ABHD14A-ACY1, ABHD14B, ABHD15, ABHD16A, ABHD17A, ABHD17B, ABHD17C, ABHD18, ABHD3, ABHD4, ABHD6, ABI2, ABITRAM, ABL1, ABL2, ABLIM1, ABLIM2, ABLIM3,
ABR, ABRACL, ABRAXAS1, ABRAXAS2, ABT1, ABTB1, ABTB2, ABTB3, ACAA1, ACAA2, ACACA, ACACB, ACAD10, ACAD11, ACAD8, ACAD9, ACADL, ACADM, ACADS, ACADSB, ACAN, ACAP2, ACAP3, ACAT1, ACAT2,
ACBD3, ACBD4, ACBD5, ACBD6, ACBD7, ACCS, ACD, ACE, ACER2, ACER3, ACHE, ACIN1, ACKR1, ACKR2, ACKR3, ACLY, ACO1, ACO2, ACOT1, ACOT11, ACOT12, ACOT13, ACOT4, ACOT7, ACOT8,
ACOT9, ACOX1, ACOX3, ACOXL, ACP1, ACP2, ACP3, ACP5, ACP6, ACP7, ACRBP, ACSF2, ACSF3, ACSL1, ACSL3, ACSL4, ACSM3, ACSS1, ACSS2, ACSS3, ACTA1, ACTA2, ACTB, ACTG1, ACTL6A,
ACTL6B, ACTMAP, ACTN1, ACTN2, ACTN3, ACTN4, ACTR10, ACTR1A, ACTR1B, ACTR2, ACTR3, ACTR3B, ACTR3C, ACTR5, ACTR6, ACTR8, ACTRT3, ACVR1, ACVR1B, ACVR1C, ACVR2A, ACVR2B, ACVRL1, ACY1, ACYP1,
ACYP2, ADA, ADA2, ADAM10, ADAM11, ADAM12, ADAM15, ADAM17, ADAM19, ADAM22, ADAM23, ADAM28, ADAM29, ADAM33, ADAM8, ADAM9, ADAMTS1, ADAMTS10, ADAMTS12, ADAMTS14, ADAMTS15, ADAMTS16, ADAMTS17, ADAMTS18, ADAMTS19,
ADAMTS2, ADAMTS20, ADAMTS3, ADAMTS5, ADAMTS6, ADAMTS7, ADAMTS8, ADAMTS9, ADAMTSL1, ADAMTSL3, ADAMTSL4, ADAMTSL5, ADAP1, ADAP2, ADAR, ADARB1, ADARB2, ADAT1, ADAT2, ADCK1, ADCK2, ADCK5, ADCY1, ADCY2, ADCY3,
ADCY4, ADCY5, ADCY6, ADCY7, ADCY8, ADCY9, ADCYAP1, ADCYAP1R1, ADD1, ADD2, ADD3, ADGB, ADGRA1, ADGRA2, ADGRA3, ADGRB1, ADGRB3, ADGRD2, ADGRE2, ADGRE3, ADGRE5, ADGRF3, ADGRG1, ADGRG2, ADGRG6,
ADGRL1, ADGRL2, ADGRL3, ADGRL4, ADGRV1, ADH5, ADHFE1, ADI1, ADIG, ADIPOR1, ADIPOR2, ADISSP, ADK, ADM, ADM2, ADNP, ADNP2, ADO, ADORA1, ADORA2A, ADORA2B, ADPGK, ADPRH, ADPRM, ADPRS,
ADRA1A, ADRA1B, ADRA1D, ADRA2A, ADRA2B, ADRA2C, ADRB1, ADRB3, ADRM1, ADSL, ADSS1, ADSS2, AEBP1, AEBP2, AEN, AFAP1, AFAP1L1, AFAP1L2, AFDN, AFF1, AFF2, AFF4, AFG1L, AFG2A, AFG2B,
AFG3L2, AFMID, AFTPH, AGA, AGAP1, AGAP2, AGAP3, AGBL2, AGBL3, AGBL4, AGBL5, AGFG1, AGFG2, AGK, AGL, AGMAT, AGO2, AGO3, AGO4, AGPAT1, AGPAT2, AGPAT3, AGPAT4, AGPAT5, AGPS,
AGRN, AGTPBP1, AGTR1, AHCTF1, AHCY, AHCYL1, AHCYL2, AHDC1, AHI1, AHNAK, AHNAK2, AHR, AHRR, AHSA1, AHSA2P, AIDA, AIFM1, AIFM2, AIFM3, AIG1, AIMP1, AIMP2, AIP, AIRE, AIRIM,
AJAP1, AJUBA, AK1, AK2, AK4, AK5, AK6, AK7, AK8, AK9, AKAIN1, AKAP1, AKAP10, AKAP11, AKAP12, AKAP13, AKAP17A, AKAP19, AKAP3, AKAP5, AKAP7, AKAP8, AKAP8L, AKAP9, AKIP1,
AKIRIN1, AKIRIN2, AKNA, AKNAD1, AKR1A1, AKR1B1, AKR1B10, AKR1B15, AKR1D1, AKR1E2, AKR7A2, AKR7A3, AKR7L, AKT1, AKT1S1, AKT2, AKT3, AKTIP, ALAD, ALAS1, ALCAM, ALDH16A1, ALDH18A1, ALDH1A2, ALDH1A3,
ALDH1B1, ALDH1L2, ALDH2, ALDH3A1, ALDH3A2, ALDH4A1, ALDH5A1, ALDH6A1, ALDH7A1, ALDH9A1, ALDOA, ALG1, ALG10B, ALG11, ALG12, ALG13, ALG14, ALG2, ALG3, ALG5, ALG8, ALG9, ALK, ALKAL1, ALKAL2,
ALKBH1, ALKBH2, ALKBH3, ALKBH4, ALKBH5, ALKBH6, ALKBH7, ALKBH8, ALMS1, ALOX12, ALOX12B, ALOX15, ALOX15B, ALOX5, ALOXE3, ALPK1, ALPL, ALPP, ALS2, ALS2CL, ALX1, ALX3, ALX4, ALYREF, AMACR,
AMBRA1, AMD1, AMDHD1, AMDHD2, AMER1, AMER3, AMFR, AMH, AMIGO1, AMIGO2, AMMECR1, AMMECR1L, AMN, AMN1, AMOT, AMOTL2, AMPD2, AMPD3, AMPH, AMT, AMZ1, AMZ2, ANAPC1, ANAPC10, ANAPC11,
ANAPC13, ANAPC15, ANAPC16, ANAPC2, ANAPC4, ANAPC5, ANAPC7, ANG, ANGEL1, ANGEL2, ANGPT1, ANGPT4, ANGPTL2, ANGPTL4, ANGPTL6, ANK1, ANK2, ANK3, ANKAR, ANKDD1A, ANKDD1B, ANKEF1, ANKFY1, ANKH, ANKHD1,
ANKHD1-EIF4EBP3, ANKIB1, ANKK1, ANKLE1, ANKLE2, ANKMY1, ANKMY2, ANKRA2, ANKRD10, ANKRD11, ANKRD12, ANKRD13A, ANKRD13B, ANKRD13C, ANKRD13C-DT, ANKRD13D, ANKRD16, ANKRD17, ANKRD18A, ANKRD18B, ANKRD20A3P, ANKRD23, ANKRD24, ANKRD26, ANKRD27,
ANKRD28, ANKRD29, ANKRD31, ANKRD33, ANKRD33B, ANKRD34A, ANKRD34B, ANKRD35, ANKRD36, ANKRD36B, ANKRD36C, ANKRD37, ANKRD39, ANKRD40, ANKRD42, ANKRD44, ANKRD45, ANKRD46, ANKRD49, ANKRD50, ANKRD52, ANKRD53, ANKRD54, ANKRD6, ANKRD60,
ANKRD63, ANKRD9, ANKS1A, ANKS1B, ANKS3, ANKS6, ANKUB1, ANKZF1, ANLN, ANO1, ANO10, ANO2, ANO4, ANO5, ANO6, ANO7, ANO8, ANO9, ANOS1, ANP32A, ANP32B, ANP32E, ANPEP, ANTKMT, ANTXR1,
ANTXR2, ANTXRL, ANXA11, ANXA2, ANXA2R, ANXA3, ANXA4, ANXA5, ANXA6, ANXA7, AOPEP, AOX1, AP1AR, AP1G1, AP1M1, AP1M2, AP1S1, AP1S2, AP1S3, AP2A1, AP2B1, AP2M1, AP2S1, AP3B1, AP3B2,
AP3D1, AP3M1, AP3M2, AP3S1, AP3S2, AP4B1, AP4E1, AP4M1, AP4S1, AP5B1, AP5M1, AP5S1, AP5Z1, APAF1, APBA1, APBA3, APBB1, APBB1IP, APBB2, APBB3, APC, APC2, APCDD1, APCDD1L, APEH,
APELA, APEX1, APEX2, APH1A, APH1B, API5, APIP, APLF, APLN, APLNR, APLP1, APLP2, APMAP, APOA2, APOB, APOBEC3B, APOC1, APOE, APOL2, APOLD1, APOM, APOO, APOOL, APP, APPBP2,
APPL1, APPL2, APRT, APTX, AQP11, AQP3, AQP4, AQP5, AQP6, AQR, AR, ARAF, ARAP1, ARAP2, ARAP3, ARB2A, ARC, ARCN1, AREG, AREL1, ARF1, ARF3, ARF4, ARF5, ARF6,
ARFGAP1, ARFGAP2, ARFGAP3, ARFGEF1, ARFGEF2, ARFGEF3, ARFIP1, ARFIP2, ARFRP1, ARG2, ARGLU1, ARHGAP1, ARHGAP10, ARHGAP11A, ARHGAP11B, ARHGAP12, ARHGAP17, ARHGAP18, ARHGAP19, ARHGAP20, ARHGAP21, ARHGAP22, ARHGAP23, ARHGAP24, ARHGAP25,
ARHGAP26, ARHGAP27, ARHGAP28, ARHGAP29, ARHGAP30, ARHGAP31, ARHGAP32, ARHGAP33, ARHGAP36, ARHGAP4, ARHGAP40, ARHGAP42, ARHGAP44, ARHGAP45, ARHGAP5, ARHGAP6, ARHGAP8, ARHGDIA, ARHGDIG, ARHGEF1, ARHGEF10, ARHGEF10L, ARHGEF11, ARHGEF12, ARHGEF16,
ARHGEF17, ARHGEF18, ARHGEF19, ARHGEF2, ARHGEF25, ARHGEF26, ARHGEF28, ARHGEF3, ARHGEF33, ARHGEF37, ARHGEF39, ARHGEF4, ARHGEF40, ARHGEF6, ARHGEF7, ARHGEF9, ARID1A, ARID1B, ARID2, ARID3A, ARID3B, ARID3C, ARID4A, ARID4B, ARID5A,
ARID5B, ARIH1, ARIH2, ARIH2OS, ARK2C, ARK2N, ARL1, ARL10, ARL11, ARL13B, ARL14EP, ARL14EPL, ARL15, ARL16, ARL2, ARL2-SNX15, ARL2BP, ARL3, ARL4A, ARL4C, ARL4D, ARL5A, ARL5B, ARL6, ARL6IP1,
ARL6IP4, ARL6IP5, ARL6IP6, ARL8A, ARL8B, ARL9, ARMC10, ARMC2, ARMC3, ARMC5, ARMC6, ARMC7, ARMC8, ARMC9, ARMCX1, ARMCX2, ARMCX3, ARMCX4, ARMCX5, ARMCX6, ARMH1, ARMH3, ARMH4, ARNT, ARNT2,
ARPC1A, ARPC1B, ARPC2, ARPC3, ARPC4, ARPC4-TTLL3, ARPC5, ARPC5L, ARPIN, ARPIN-AP3S2, ARPP19, ARPP21, ARRB1, ARRB2, ARRDC1, ARRDC2, ARRDC3, ARRDC4, ARSA, ARSD, ARSJ, ARSK, ART1, ART3, ART5,
ARTN, ARV1, ARVCF, ARX, AS3MT, ASAH1, ASAP1, ASAP2, ASAP3, ASB1, ASB13, ASB18, ASB3, ASB6, ASB7, ASB8, ASCC1, ASCC3, ASCL1, ASCL2, ASCL5, ASDURF, ASF1A, ASF1B, ASGR1,
ASH1L, ASH2L, ASIC1, ASIC2, ASIC3, ASIC4, ASL, ASMT, ASMTL, ASNS, ASNSD1, ASPG, ASPH, ASPHD1, ASPHD2, ASPM, ASPNAT, ASPRV1, ASPSCR1, ASRGL1, ASS1, ASTE1, ASTN1, ASTN2, ASXL1,
ASXL3, ATAD1, ATAD2, ATAD2B, ATAD3A, ATAD3B, ATAD5, ATAT1, ATE1, ATF1, ATF2, ATF3, ATF4, ATF5, ATF6, ATF6B, ATF7, ATF7-NPFF, ATF7IP, ATF7IP2, ATG10, ATG101, ATG12, ATG13, ATG14,
ATG16L1, ATG16L2, ATG2B, ATG3, ATG4A, ATG4B, ATG4C, ATG4D, ATG5, ATG7, ATG9A, ATG9B, ATIC, ATL1, ATL2, ATM, ATMIN, ATN1, ATOH1, ATOH7, ATOH8, ATOSA, ATOSB, ATOX1, ATP10A,
ATP10D, ATP11A, ATP11B, ATP12A, ATP13A1, ATP13A2, ATP13A3, ATP13A4, ATP1A1, ATP1A3, ATP1B1, ATP1B2, ATP1B3, ATP23, ATP2A2, ATP2A3, ATP2B1, ATP2B2, ATP2B3, ATP2B4, ATP2C1, ATP2C2, ATP4A, ATP5F1A, ATP5F1B,
ATP5F1C, ATP5F1D, ATP5F1E, ATP5IF1, ATP5MC1, ATP5MC2, ATP5MC3, ATP5ME, ATP5MF, ATP5MF-PTCD1, ATP5MG, ATP5MJ, ATP5MK, ATP5PB, ATP5PD, ATP5PF, ATP5PO, ATP6AP1, ATP6AP1L, ATP6AP2, ATP6V0A1, ATP6V0A2, ATP6V0A4, ATP6V0B, ATP6V0C,
ATP6V0D1, ATP6V0E1, ATP6V0E2, ATP6V1A, ATP6V1B2, ATP6V1C1, ATP6V1C2, ATP6V1D, ATP6V1E1, ATP6V1E2, ATP6V1F, ATP6V1G2-DDX39B, ATP6V1H, ATP7A, ATP7B, ATP8A1, ATP8A2, ATP8B1, ATP8B2, ATP8B3, ATP8B4, ATP9B, ATPAF1, ATPAF2, ATPSCKMT,
ATR, ATRAID, ATRIP, ATRN, ATRNL1, ATRX, ATXN1, ATXN10, ATXN1L, ATXN2, ATXN2L, ATXN3, ATXN7, ATXN7L1, ATXN7L2, ATXN7L3, AUH, AUNIP, AUP1, AURKA, AURKAIP1, AURKB, AURKC, AUTS2, AVEN,
AVL9, AVPI1, AVPR1A, AVPR1B, AXDND1, AXIN1, AXIN2, AXL, AZI2, AZIN2, B2M, B3GALNT1, B3GALNT2, B3GALT4, B3GALT6, B3GAT1, B3GAT2, B3GAT3, B3GLCT, B3GNT2, B3GNT3, B3GNT4, B3GNT5, B3GNT7, B3GNT8,
B3GNT9, B4GALNT1, B4GALNT2, B4GALNT3, B4GALNT4, B4GALT1, B4GALT2, B4GALT3, B4GALT4, B4GALT6, B4GALT7, B4GAT1, B9D1, B9D2, BAALC, BABAM1, BABAM2, BACE1, BACE2, BACH1, BACH2, BAD, BAG1, BAG2, BAG3,
BAG4, BAG5, BAG6, BAHCC1, BAHD1, BAIAP2, BAIAP2L1, BAIAP2L2, BAIAP3, BAK1, BAMBI, BANF1, BANF2, BANP, BAP1, BAP18, BARD1, BARHL1, BARHL2, BARX1, BARX2, BASP1, BATF3, BAX, BAZ1A,
BAZ1B, BAZ2A, BAZ2B, BBC3, BBIP1, BBLN, BBOF1, BBS1, BBS10, BBS2, BBS4, BBS9, BBX, BCAM, BCAN, BCAP29, BCAP31, BCAR1, BCAR3, BCAS2, BCAS3, BCAS4, BCAT1, BCAT2, BCCIP,
BCDIN3D, BCKDHA, BCKDHB, BCKDK, BCL10, BCL11A, BCL11B, BCL2, BCL2L1, BCL2L11, BCL2L12, BCL2L13, BCL2L2, BCL3, BCL6, BCL6B, BCL7A, BCL7B, BCL7C, BCL9, BCL9L, BCLAF1, BCORL1, BCR, BCS1L,
BDH1, BDKRB2, BDNF, BDP1, BEAN1, BECN1, BEGAIN, BEND3, BEND4, BEND5, BEND6, BEND7, BEST2, BET1, BET1L, BEX1, BEX3, BFAR, BFSP1, BFSP2, BHLHA15, BHLHA9, BHLHE22, BHLHE23, BHLHE40,
BHLHE41, BHMT, BICC1, BICD1, BICD2, BICDL1, BICDL2, BICRA, BICRAL, BID, BIK, BIN1, BIN3, BIRC2, BIRC3, BIRC5, BIRC6, BIRC7, BIVM, BIVM-ERCC5, BKGD, BLCAP, BLM, BLMH, BLNK,
BLOC1S1, BLOC1S2, BLOC1S3, BLOC1S4, BLOC1S5, BLOC1S5-TXNDC5, BLOC1S6, BLTP1, BLTP2, BLTP3A, BLTP3B, BLVRA, BLVRB, BLZF1, BMAL1, BMAL2, BMERB1, BMF, BMI1, BMP1, BMP2, BMP2K, BMP3, BMP4, BMP6,
BMP7, BMP8A, BMP8B, BMPER, BMPR1A, BMPR1B, BMPR2, BMS1, BNC1, BNC2, BNIP1, BNIP2, BNIP3, BNIP3L, BOC, BOD1, BOD1L1, BOLA1, BOLA2, BOLA3, BOLL, BOP1, BORA, BORCS5, BORCS7,
BORCS7-ASMT, BORCS8, BPGM, BPHL, BPIFA3, BPNT1, BPNT2, BPTF, BRAF, BRAP, BRCA1, BRCA2, BRCC3, BRD1, BRD10, BRD2, BRD3, BRD3OS, BRD4, BRD7, BRD8, BRD9, BRF1, BRF2, BRI3,
BRI3BP, BRINP1, BRINP2, BRINP3, BRIP1, BRIX1, BRK1, BRME1, BRMS1, BRMS1L, BROX, BRPF1, BRPF3, BRSK1, BRSK2, BRWD1, BRWD3, BSCL2, BSDC1, BSG, BSN, BSND, BSPRY, BST1, BSX,
BTAF1, BTBD1, BTBD10, BTBD17, BTBD19, BTBD2, BTBD3, BTBD6, BTBD7, BTBD8, BTBD9, BTC, BTD, BTF3, BTF3L4, BTG1, BTG2, BTG3, BTG4, BTK, BTN2A1, BTN2A2, BTN3A1, BTN3A2, BTNL9,
BTRC, BUB1, BUB1B, BUB3, BUD13, BUD23, BUD31, BYSL, BZW1, BZW2, C10orf143, C10orf53, C10orf67, C11orf24, C11orf52, C11orf65, C11orf68, C11orf71, C11orf91, C11orf96, C11orf97, C11orf98, C12orf42, C12orf43, C12orf56,
C12orf60, C12orf76, C13orf46, C14orf119, C14orf132, C14orf39, C14orf93, C15orf40, C15orf61, C16orf46, C16orf86, C16orf95, C17orf100, C17orf113, C17orf58, C17orf67, C17orf75, C18orf21, C18orf32, C18orf54, C19orf12, C19orf25, C19orf33, C19orf38, C19orf44,
C19orf47, C19orf48P, C19orf53, C19orf67, C19orf73, C19orf81, C19orf84, C1D, C1GALT1C1, C1orf122, C1orf141, C1orf159, C1orf174, C1orf198, C1orf21, C1orf210, C1orf232, C1orf35, C1orf50, C1orf52, C1orf53, C1orf56, C1orf74, C1orf87, C1orf94,
C1QBP, C1QL1, C1QL2, C1QL3, C1QL4, C1QTNF1, C1QTNF12, C1QTNF2, C1QTNF4, C1QTNF5, C1QTNF6, C1QTNF7, C1QTNF9B, C1RL, C1S, C2, C20orf96, C21orf58, C21orf91, C22orf23, C22orf39, C22orf46P, C2CD2, C2CD2L, C2CD3,
C2CD4B, C2CD4C, C2CD5, C2orf15, C2orf42, C2orf68, C2orf69, C2orf72, C2orf76, C2orf81, C2orf92, C3, C3orf38, C3orf52, C3orf62, C3orf70, C3orf80, C3orf85, C3orf86P, C4orf33, C4orf36, C4orf46, C4orf50, C4orf51, C5AR1,
C5orf15, C5orf22, C5orf24, C5orf34, C5orf47, C5orf63, C5orf67, C6orf118, C6orf120, C6orf132, C6orf136, C6orf141, C6orf52, C6orf58, C6orf62, C6orf89, C8G, C8orf33, C8orf34, C8orf44, C8orf48, C8orf58, C8orf76, C8orf82, C8orf88,
C9, C9orf40, C9orf43, C9orf50, C9orf72, C9orf78, C9orf85, CA10, CA11, CA12, CA13, CA14, CA2, CA3, CA4, CA5B, CA7, CA8, CA9, CAAP1, CAB39, CAB39L, CABCOCO1, CABIN1, CABLES1,
CABLES2, CABP1, CABP7, CABYR, CACFD1, CACHD1, CACNA1A, CACNA1B, CACNA1C, CACNA1E, CACNA1G, CACNA1H, CACNA1S, CACNA2D1, CACNA2D2, CACNA2D3, CACNA2D4, CACNB1, CACNB2, CACNB3, CACNB4, CACNG2, CACNG4, CACNG5, CACNG6,
CACNG7, CACNG8, CACTIN, CACUL1, CACYBP, CAD, CADM1, CADM2, CADM3, CADM4, CADPS, CADPS2, CAGE1, CALB1, CALB2, CALCA, CALCB, CALCOCO1, CALCOCO2, CALCR, CALCRL, CALD1, CALHM1, CALHM2, CALHM6,
CALM1, CALM2, CALM3, CALN1, CALR, CALR3, CALU, CALY, CAMK1, CAMK1D, CAMK2B, CAMK2D, CAMK2G, CAMK2N1, CAMK2N2, CAMK4, CAMKK1, CAMKK2, CAMKMT, CAMKV, CAMLG, CAMSAP1, CAMSAP2, CAMSAP3, CAMTA1,
CAMTA2, CAND1, CAND2, CANT1, CANX, CAP1, CAP2, CAPG, CAPN1, CAPN10, CAPN11, CAPN12, CAPN14, CAPN15, CAPN5, CAPN7, CAPNS1, CAPRIN1, CAPRIN2, CAPS2, CAPZA1, CAPZB, CARD10, CARD11, CARD19,
CARD8, CARF, CARHSP1, CARINH, CARM1, CARMIL1, CARMIL2, CARMIL3, CARNMT1, CARNS1, CARS1, CARS2, CARTPT, CASC3, CASD1, CASK, CASKIN1, CASKIN2, CASP2, CASP3, CASP6, CASP7, CASP8, CASP9, CASR,
CAST, CASTOR1, CASTOR3P, CASZ1, CAT, CATIP, CATSPERD, CATSPERG, CATSPERQ, CATSPERZ, CAV1, CAV2, CAVIN1, CAVIN3, CBARP, CBFA2T2, CBFA2T3, CBFB, CBL, CBLB, CBLL1, CBLN1, CBLN3, CBLN4, CBR1,
CBR3, CBR4, CBX1, CBX2, CBX3, CBX4, CBX5, CBX6, CBX7, CBX8, CBY1, CC2D1A, CC2D1B, CC2D2B, CCAR1, CCAR2, CCBE1, CCDC102A, CCDC102B, CCDC106, CCDC107, CCDC110, CCDC112, CCDC117, CCDC12,
CCDC121, CCDC122, CCDC124, CCDC125, CCDC126, CCDC127, CCDC13, CCDC134, CCDC136, CCDC137, CCDC138, CCDC14, CCDC142, CCDC144NL, CCDC146, CCDC148, CCDC149, CCDC15, CCDC150, CCDC157, CCDC159, CCDC160, CCDC163, CCDC167, CCDC169,
CCDC170, CCDC171, CCDC174, CCDC175, CCDC177, CCDC178, CCDC18, CCDC180, CCDC181, CCDC183, CCDC184, CCDC185, CCDC186, CCDC191, CCDC192, CCDC198, CCDC22, CCDC24, CCDC25, CCDC28A, CCDC28A-AS1, CCDC3, CCDC30, CCDC32, CCDC33,
CCDC38, CCDC39, CCDC40, CCDC42, CCDC43, CCDC47, CCDC50, CCDC51, CCDC57, CCDC59, CCDC6, CCDC60, CCDC61, CCDC62, CCDC63, CCDC66, CCDC68, CCDC69, CCDC7, CCDC71, CCDC71L, CCDC74A, CCDC74B, CCDC77, CCDC78,
CCDC8, CCDC81, CCDC82, CCDC83, CCDC85A, CCDC85B, CCDC85C, CCDC86, CCDC87, CCDC88A, CCDC88B, CCDC88C, CCDC9, CCDC90B, CCDC91, CCDC92, CCDC93, CCDC97, CCDC9B, CCER1, CCHCR1, CCKBR, CCL2, CCL27, CCM2,
CCM2L, CCN1, CCN2, CCN3, CCNA1, CCNA2, CCNB1, CCNB2, CCNC, CCND1, CCND2, CCND3, CCNDBP1, CCNE1, CCNE2, CCNF, CCNG1, CCNG2, CCNH, CCNI, CCNI2, CCNJ, CCNJL, CCNK, CCNL1,
CCNL2, CCNO, CCNP, CCNQ, CCNT1, CCNT2, CCNY, CCNYL1, CCP110, CCPG1, CCR10, CCR3, CCS, CCSAP, CCSER1, CCSER2, CCT2, CCT3, CCT4, CCT5, CCT6A, CCT6B, CCT7, CCT8, CD109,
CD151, CD163L1, CD164, CD19, CD1C, CD2, CD24, CD247, CD274, CD276, CD2AP, CD2BP2, CD300A, CD302, CD320, CD34, CD37, CD40, CD44, CD46, CD47, CD55, CD58, CD59, CD6,
CD63, CD70, CD72, CD74, CD80, CD81, CD82, CD83, CD8A, CD9, CD99, CD99L2, CDA, CDADC1, CDAN1, CDC123, CDC14A, CDC14B, CDC16, CDC20, CDC20B, CDC23, CDC25A, CDC25B, CDC25C,
CDC26, CDC27, CDC34, CDC37, CDC37L1, CDC40, CDC42, CDC42BPA, CDC42BPB, CDC42BPG, CDC42EP1, CDC42EP2, CDC42EP3, CDC42EP4, CDC42SE1, CDC42SE2, CDC45, CDC50A, CDC50B, CDC5L, CDC6, CDC7, CDC73, CDCA2, CDCA3,
CDCA4, CDCA5, CDCA7, CDCA7L, CDCA8, CDCP1, CDH10, CDH11, CDH12, CDH13, CDH15, CDH18, CDH2, CDH20, CDH22, CDH23, CDH24, CDH3, CDH4, CDH6, CDH7, CDH8, CDH9, CDHR1, CDHR2,
CDHR3, CDHR5, CDIN1, CDIP1, CDIPT, CDK10, CDK11A, CDK11B, CDK12, CDK13, CDK14, CDK17, CDK18, CDK2, CDK20, CDK2AP1, CDK2AP2, CDK4, CDK5, CDK5R1, CDK5R2, CDK5RAP1, CDK5RAP2, CDK5RAP3, CDK6,
CDK7, CDK8, CDK9, CDKL1, CDKL2, CDKL3, CDKL5, CDKN1A, CDKN1B, CDKN1C, CDKN2A, CDKN2AIP, CDKN2B, CDKN2C, CDKN2D, CDKN3, CDNF, CDO1, CDPF1, CDR2, CDR2L, CDS1, CDT1, CDV3, CDX1,
CDX4, CDYL, CDYL2, CEACAM1, CEACAM19, CEACAM20, CEACAM21, CEACAM5, CEACAM7, CEBPA, CEBPB, CEBPD, CEBPG, CEBPZ, CECR2, CELF1, CELF2, CELF3, CELF4, CELF5, CELF6, CELSR1, CELSR2, CELSR3, CEMIP,
CEMIP2, CEMP1, CENATAC, CENPA, CENPB, CENPBD1P, CENPC, CENPE, CENPF, CENPH, CENPI, CENPK, CENPL, CENPM, CENPN, CENPO, CENPP, CENPQ, CENPS, CENPS-CORT, CENPT, CENPU, CENPV, CENPVL3, CENPW,
CENPX, CEP104, CEP112, CEP120, CEP126, CEP128, CEP131, CEP135, CEP15, CEP152, CEP162, CEP164, CEP170, CEP170B, CEP19, CEP192, CEP20, CEP250, CEP290, CEP295, CEP350, CEP41, CEP43, CEP44, CEP55,
CEP57, CEP57L1, CEP63, CEP68, CEP70, CEP72, CEP76, CEP78, CEP83, CEP85, CEP85L, CEP89, CEP95, CEP97, CEPT1, CERK, CERKL, CERS1, CERS2, CERS4, CERS6, CERT1, CES2, CES4A, CETN2,
CETN3, CFAP100, CFAP119, CFAP144, CFAP157, CFAP161, CFAP184, CFAP20, CFAP206, CFAP20DC, CFAP210, CFAP221, CFAP251, CFAP263, CFAP276, CFAP298, CFAP298-TCP10L, CFAP299, CFAP300, CFAP36, CFAP410, CFAP418, CFAP43, CFAP44, CFAP45,
CFAP46, CFAP47, CFAP52, CFAP53, CFAP54, CFAP57, CFAP58, CFAP61, CFAP65, CFAP68, CFAP69, CFAP70, CFAP73, CFAP74, CFAP77, CFAP90, CFAP91, CFAP92, CFAP95, CFAP96, CFAP97, CFAP97D1, CFAP99, CFDP1, CFL2,
CFTR, CGAS, CGB7, CGGBP1, CGN, CGNL1, CGREF1, CGRRF1, CH25H, CHAC1, CHAC2, CHAD, CHAF1A, CHAF1B, CHAMP1, CHAT, CHCHD1, CHCHD10, CHCHD2, CHCHD3, CHCHD4, CHCHD5, CHCHD6, CHCHD7, CHCT1,
CHD1, CHD1L, CHD2, CHD3, CHD4, CHD5, CHD6, CHD7, CHD8, CHD9, CHDH, CHEK1, CHEK2, CHERP, CHFR, CHGA, CHGB, CHIC1, CHIC2, CHID1, CHIT1, CHKA, CHKB, CHKB-CPT1B, CHL1,
CHLSN, CHM, CHML, CHMP1A, CHMP1B, CHMP2B, CHMP3, CHMP4A, CHMP4B, CHMP4C, CHMP5, CHMP7, CHN1, CHN2, CHODL, CHORDC1, CHP1, CHP2, CHPF, CHPF2, CHPT1, CHRAC1, CHRD, CHRDL1, CHRDL2,
CHRM1, CHRM2, CHRM3, CHRM4, CHRNA3, CHRNA4, CHRNA5, CHRNA7, CHRNA9, CHRNB1, CHRNB2, CHRNB4, CHRND, CHST1, CHST10, CHST12, CHST13, CHST14, CHST15, CHST2, CHST3, CHST6, CHST7, CHST8, CHST9,
CHSY1, CHSY3, CHTF18, CHTF8, CHTOP, CHUK, CHURC1, CHURC1-FNTB, CIAO1, CIAO2A, CIAO2B, CIAO3, CIAPIN1, CIART, CIB1, CIB2, CIC, CIDEA, CILK1, CILP2, CIMAP1B, CIMAP3, CIMIP1, CIMIP2C, CIMIP5,
CIMIP6, CINP, CIP2A, CIPC, CIRBP, CIRSR, CISD1, CISD2, CISD3, CISH, CIT, CITED1, CITED2, CITED4, CIZ1, CKAP2, CKAP2L, CKAP4, CKAP5, CKB, CKLF, CKLF-CMTM1, CKM, CKMT2, CKS1B,
CKS2, CLASP1, CLASP2, CLASRP, CLBA1, CLCC1, CLCF1, CLCN2, CLCN3, CLCN4, CLCN5, CLCN6, CLCN7, CLCNKB, CLDN1, CLDN11, CLDN12, CLDN14, CLDN16, CLDN2, CLDN23, CLDN3, CLDN5, CLDN6, CLDN7,
CLDND1, CLDND2, CLEC12A, CLEC14A, CLEC16A, CLEC2L, CLHC1, CLIC1, CLIC3, CLIC6, CLINT1, CLIP1, CLIP2, CLIP3, CLIP4, CLK1, CLK2, CLK3, CLK4, CLMB, CLMP, CLN3, CLN6, CLN8, CLNS1A,
CLOCK, CLP1, CLPB, CLPP, CLPSL2, CLPTM1, CLPTM1L, CLPX, CLSPN, CLSTN1, CLSTN2, CLSTN3, CLTA, CLTB, CLTC, CLTCL1, CLU, CLUH, CLUL1, CLVS1, CLVS2, CLXN, CLYBL, CMAS, CMBL,
CMC1, CMC4, CMIP, CMKLR1, CMPK1, CMPK2, CMSS1, CMTM2, CMTM3, CMTM4, CMTM5, CMTM6, CMTM7, CMTM8, CMTR1, CMTR2, CMYA5, CNBD2, CNBP, CNDP2, CNEP1R1, CNGA1, CNGA4, CNIH1, CNIH2,
CNIH3, CNIH4, CNKSR1, CNKSR2, CNKSR3, CNMD, CNN2, CNN3, CNNM1, CNNM2, CNNM3, CNNM4, CNOT1, CNOT10, CNOT11, CNOT12, CNOT2, CNOT3, CNOT4, CNOT6, CNOT6L, CNOT7, CNOT8, CNOT9, CNP,
CNPPD1, CNPY2, CNPY4, CNR1, CNRIP1, CNST, CNTD1, CNTFR, CNTLN, CNTN1, CNTN4, CNTN5, CNTNAP1, CNTNAP2, CNTNAP3B, CNTNAP4, CNTNAP5, CNTRL, CNTROB, COA1, COA3, COA4, COA5, COA6, COA7,
COA8, COBL, COCH, COG1, COG2, COG3, COG4, COG5, COG6, COG7, COG8, COIL, COL11A1, COL11A2, COL12A1, COL13A1, COL16A1, COL18A1, COL19A1, COL1A1, COL1A2, COL22A1, COL23A1, COL24A1, COL25A1,
COL26A1, COL27A1, COL2A1, COL4A1, COL4A3, COL4A4, COL4A5, COL4A6, COL5A1, COL5A3, COL6A1, COL6A2, COL6A3, COL6A5, COL7A1, COL8A1, COL8A2, COL9A2, COL9A3, COLEC12, COLGALT1, COLGALT2, COMMD1, COMMD10, COMMD2,
COMMD3, COMMD3-BMI1, COMMD4, COMMD5, COMMD6, COMMD7, COMMD8, COMMD9, COMP, COMT, COMTD1, COP1, COPA, COPB1, COPB2, COPE, COPG1, COPG2, COPRS, COPS2, COPS3, COPS4, COPS5, COPS6, COPS7A,
COPS7B, COPS8, COPS9, COPZ1, COPZ2, COQ10A, COQ10B, COQ3, COQ4, COQ5, COQ6, COQ7, COQ8A, COQ8B, COQ9, CORIN, CORO1A, CORO1B, CORO1C, CORO2A, CORO2B, CORO6, CORO7, CORO7-PAM16, COTL1,
COX10, COX11, COX14, COX15, COX16, COX17, COX18, COX19, COX20, COX4I1, COX5A, COX5B, COX6A1, COX6A2, COX6B2, COX7A2, COX7A2L, COX7B, COX8A, COXFA4, COXFA4L2, COXFA4L3, CPAMD8, CPAP, CPD,
CPE, CPEB1, CPEB2, CPEB3, CPEB4, CPED1, CPLANE1, CPLANE2, CPLX1, CPLX2, CPLX3, CPM, CPNE1, CPNE2, CPNE3, CPNE5, CPNE7, CPNE8, CPOX, CPPED1, CPQ, CPS1, CPSF1, CPSF2, CPSF3,
CPSF4, CPSF6, CPSF7, CPT1A, CPT1C, CPTP, CPVL, CPXM1, CR1, CR1L, CR2, CRABP1, CRABP2, CRACD, CRACDL, CRACR2A, CRACR2B, CRADD, CRAMP1, CRAT, CRB2, CRB3, CRBN, CRCP, CREB1,
CREB3, CREB3L1, CREB3L2, CREB3L4, CREB5, CREBBP, CREBL2, CREBRF, CREBZF, CREG1, CREG2, CRELD1, CRELD2, CREM, CRHR1, CRHR2, CRIM1, CRIP1, CRIP2, CRIP3, CRIPAK, CRIPT, CRIPTO, CRISPLD1, CRISPLD2,
CRKL, CRLF1, CRLS1, CRMP1, CRNKL1, CROCC, CROCC2, CROT, CRPPA, CRTAC1, CRTAP, CRTC1, CRTC2, CRTC3, CRY1, CRY2, CRYBA2, CRYBG1, CRYBG2, CRYBG3, CRYGB, CRYGD, CRYGN, CRYL1, CRYM,
CRYZ, CRYZL1, CS, CSAD, CSDE1, CSF1, CSF2RB, CSGALNACT1, CSGALNACT2, CSK, CSKMT, CSMD1, CSMD2, CSMD3, CSNK1A1, CSNK1D, CSNK1E, CSNK1G1, CSNK1G2, CSNK1G3, CSNK2A1, CSNK2A2, CSNK2B, CSPG4, CSPG5,
CSPP1, CSRNP1, CSRNP2, CSRP1, CSRP2, CST3, CST6, CSTB, CSTF1, CSTF2, CSTF2T, CSTF3, CSTPP1, CT62, CTBP1, CTBP2, CTBS, CTC1, CTCF, CTCFL, CTDNEP1, CTDP1, CTDSP1, CTDSP2, CTDSPL,
CTDSPL2, CTF1, CTH, CTHRC1, CTIF, CTNNA1, CTNNA2, CTNNAL1, CTNNB1, CTNNBIP1, CTNNBL1, CTNND2, CTNS, CTPS1, CTPS2, CTR9, CTSA, CTSB, CTSC, CTSD, CTSH, CTSL, CTSO, CTSV, CTSZ,
CTTN, CTTNBP2, CTTNBP2NL, CTU1, CTU2, CTXN1, CTXN2, CTXND1, CUEDC1, CUL1, CUL2, CUL3, CUL4A, CUL4B, CUL5, CUL7, CUL9, CUTA, CUTC, CUX1, CUX2, CWC15, CWC22, CWC25, CWC27,
CWF19L1, CWF19L2, CWH43, CXADR, CXCL1, CXCL10, CXCL12, CXCL14, CXCL16, CXCL17, CXCL2, CXCL3, CXCL5, CXCL6, CXCR4, CXCR6, CXorf38, CXorf58, CXXC1, CXXC4, CXXC5, CYB561, CYB561A3, CYB561D1, CYB561D2,
CYB5A, CYB5B, CYB5D1, CYB5D2, CYB5R1, CYB5R2, CYB5R3, CYB5R4, CYB5R5, CYBA, CYBC1, CYBRD1, CYC1, CYCS, CYFIP1, CYFIP2, CYLD, CYP1A1, CYP1B1, CYP20A1, CYP24A1, CYP26A1, CYP26B1, CYP26C1, CYP27A1,
CYP27B1, CYP27C1, CYP2A7, CYP2J2, CYP2R1, CYP2S1, CYP2U1, CYP39A1, CYP46A1, CYP4B1, CYP4V2, CYP4X1, CYP7B1, CYREN, CYRIA, CYRIB, CYS1, CYSRT1, CYSTM1, CYTH1, CYTH2, CYTH3, CYTH4, CYTL1, CYYR1,
CZIB, D2HGDH, DAAM1, DAAM2, DAB1, DAB2, DAB2IP, DACH1, DACH2, DACT1, DACT2, DACT3, DAD1, DAG1, DAGLA, DAGLB, DALRD3, DAND5, DAO, DAP, DAP3, DAPK1, DAPK2, DAPK3, DARS1,
DARS2, DAW1, DAXX, DAZAP1, DAZAP2, DBF4, DBF4B, DBI, DBN1, DBNDD1, DBNDD2, DBNL, DBP, DBR1, DBT, DBX1, DBX2, DCAF1, DCAF10, DCAF11, DCAF12, DCAF12L2, DCAF13, DCAF15, DCAF16,
DCAF17, DCAF4, DCAF5, DCAF6, DCAF7, DCAF8, DCAKD, DCBLD1, DCBLD2, DCC, DCDC2, DCDC2B, DCDC2C, DCHS1, DCLK1, DCLK2, DCLK3, DCLRE1A, DCLRE1B, DCLRE1C, DCP1A, DCP1B, DCP2, DCPH1, DCPS,
DCTD, DCTN1, DCTN2, DCTN3, DCTN4, DCTN5, DCTN6, DCTPP1, DCUN1D1, DCUN1D2, DCUN1D3, DCUN1D4, DCUN1D5, DCX, DCXR, DDA1, DDAH1, DDAH2, DDB1, DDB2, DDHD1, DDHD2, DDI2, DDIAS, DDIT3,
DDIT4, DDIT4L, DDN, DDOST, DDR1, DDRGK1, DDX1, DDX10, DDX11, DDX17, DDX18, DDX19A, DDX19B, DDX20, DDX21, DDX24, DDX25, DDX27, DDX28, DDX31, DDX39A, DDX39B, DDX3X, DDX3Y, DDX41,
DDX42, DDX46, DDX49, DDX5, DDX50, DDX51, DDX52, DDX54, DDX55, DDX56, DDX59, DDX6, DDX60, DDX60L, DEAF1, DECR1, DECR2, DEDD, DEDD2, DEF8, DEFB1, DEFB115, DEGS1, DEGS2, DEK,
DELE1, DEMA1, DENND11, DENND1A, DENND1B, DENND1C, DENND2A, DENND2B, DENND2C, DENND2D, DENND3, DENND4A, DENND4B, DENND4C, DENND5A, DENND5B, DENND6A, DENND6B, DENR, DEPDC1B, DEPDC4, DEPDC5, DEPDC7, DERA, DERL1,
DERL2, DERL3, DERPC, DES, DESI1, DESI2, DET1, DEUP1, DEXI, DFFA, DFFB, DGAT1, DGAT2, DGCR2, DGCR6L, DGCR8, DGKA, DGKD, DGKE, DGKG, DGKH, DGKI, DGKK, DGKQ, DGKZ,
DGLUCY, DGUOK, DHCR24, DHCR7, DHDDS, DHDH, DHFR, DHFR2, DHODH, DHPS, DHRS1, DHRS11, DHRS12, DHRS13, DHRS3, DHRS4, DHRS4L2, DHRSX, DHTKD1, DHX15, DHX16, DHX29, DHX30, DHX32, DHX33,
DHX34, DHX35, DHX36, DHX37, DHX38, DHX40, DHX57, DHX8, DHX9, DIABLO, DIAPH1, DIAPH2, DIAPH3, DICER1, DIDO1, DIMT1, DIO1, DIO3, DIP2A, DIP2B, DIP2C, DIPK1A, DIPK1B, DIPK1C, DIPK2A,
DIRAS1, DIRAS2, DIRAS3, DIS3, DIS3L, DIS3L2, DISC1, DISP2, DISP3, DIXDC1, DKC1, DKK1, DKK3, DKKL1, DLAT, DLC1, DLD, DLEC1, DLEU1, DLEU7, DLG1, DLG2, DLG3, DLG4, DLG5,
DLGAP1, DLGAP2, DLGAP3, DLGAP4, DLGAP5, DLK1, DLK2, DLL1, DLL3, DLL4, DLST, DLX1, DLX2, DLX3, DLX4, DLX5, DLX6, DMAC2, DMAC2L, DMAP1, DMBX1, DMC1, DMD, DMGDH, DMKN,
DMPK, DMRT1, DMRT2, DMRT3, DMRTA1, DMRTA2, DMTF1, DMTN, DMWD, DMXL1, DMXL2, DNA2, DNAAF1, DNAAF10, DNAAF11, DNAAF19, DNAAF2, DNAAF3, DNAAF5, DNAAF6, DNAAF8, DNAAF9, DNAH1, DNAH10, DNAH11,
DNAH12, DNAH14, DNAH2, DNAH3, DNAH7, DNAH8, DNAH9, DNAI1, DNAI2, DNAI3, DNAI4, DNAI7, DNAJA1, DNAJA2, DNAJA3, DNAJB1, DNAJB11, DNAJB12, DNAJB13, DNAJB14, DNAJB2, DNAJB4, DNAJB5, DNAJB6, DNAJB9,
DNAJC1, DNAJC10, DNAJC11, DNAJC13, DNAJC14, DNAJC15, DNAJC16, DNAJC17, DNAJC18, DNAJC19, DNAJC2, DNAJC22, DNAJC24, DNAJC25, DNAJC25-GNG10, DNAJC27, DNAJC28, DNAJC3, DNAJC30, DNAJC4, DNAJC5, DNAJC6, DNAJC7, DNAJC8, DNAL1,
DNALI1, DNASE1, DNASE1L1, DNASE2, DND1, DNER, DNHD1, DNLZ, DNM1, DNM1L, DNM2, DNM3, DNMBP, DNMT1, DNMT3A, DNMT3B, DNPEP, DNPH1, DNTTIP1, DNTTIP2, DOC2A, DOC2B, DOCK1, DOCK10, DOCK11,
DOCK2, DOCK3, DOCK4, DOCK5, DOCK6, DOCK7, DOCK8, DOCK9, DOHH, DOK1, DOK4, DOK5, DOK6, DOK7, DOLK, DOLPP1, DONSON, DOP1A, DOP1B, DORIP1, DOT1L, DPAGT1, DPCD, DPEP1, DPEP3,
DPF1, DPF2, DPF3, DPH1, DPH2, DPH3, DPH5, DPH6, DPH7, DPM1, DPM2, DPM3, DPP10, DPP3, DPP4, DPP6, DPP7, DPP8, DPP9, DPPA2, DPY19L1, DPY19L2, DPY19L3, DPY19L4, DPY30,
DPYD, DPYS, DPYSL2, DPYSL3, DPYSL4, DPYSL5, DR1, DRAM1, DRAM2, DRAP1, DRAXIN, DRC1, DRC10, DRC3, DRC4, DRC5, DRC7, DRC8, DRC9, DRD1, DRD2, DRD3, DRD4, DRD5, DRG1,
DRG2, DRGX, DROSHA, DSC2, DSC3, DSCAM, DSCAML1, DSCC1, DSE, DSEL, DSG2, DSG3, DSN1, DSP, DST, DSTN, DSTYK, DTD1, DTD2, DTL, DTNA, DTNB, DTNBP1, DTWD1, DTWD2,
DTX1, DTX3, DTX3L, DTX4, DTYMK, DUOX1, DUOX2, DUOXA1, DUOXA2, DUS1L, DUS2, DUS3L, DUS4L, DUSP1, DUSP10, DUSP11, DUSP12, DUSP13B, DUSP14, DUSP15, DUSP16, DUSP18, DUSP19, DUSP2, DUSP22,
DUSP23, DUSP28, DUSP3, DUSP4, DUSP5, DUSP6, DUSP7, DUSP8, DUSP9, DUT, DVL1, DVL2, DVL3, DXO, DYDC1, DYDC2, DYNC1H1, DYNC1I1, DYNC1I2, DYNC1LI1, DYNC1LI2, DYNC2H1, DYNC2I1, DYNC2I2, DYNC2LI1,
DYNLL1, DYNLL2, DYNLRB1, DYNLRB2, DYNLT1, DYNLT2, DYNLT2B, DYNLT3, DYNLT5, DYRK1A, DYRK1B, DYRK2, DYRK3, DYRK4, DYSF, DZANK1, DZIP1, DZIP1L, DZIP3, E2F1, E2F2, E2F3, E2F4, E2F5, E2F6,
E2F7, E2F8, E4F1, EAF1, EAF2, EAPP, EARS2, EBAG9, EBF1, EBF2, EBF3, EBF4, EBNA1BP2, EBP, EBPL, ECD, ECE1, ECE2, ECEL1, ECH1, ECHDC1, ECHDC2, ECHDC3, ECI2, ECPAS,
ECRG4, ECSIT, ECT2, ECT2L, EDARADD, EDC3, EDC4, EDEM1, EDEM2, EDEM3, EDF1, EDIL3, EDN1, EDN3, EDNRA, EDNRB, EDRF1, EEA1, EEF1A1, EEF1A2, EEF1AKMT1, EEF1AKMT2, EEF1AKMT3, EEF1AKMT4, EEF1AKMT4-ECE2,
EEF1B2, EEF1D, EEF1E1, EEF1E1-BLOC1S5, EEF1G, EEF2, EEF2K, EEF2KMT, EEFSEC, EEIG1, EEIG2, EEPD1, EFCAB10, EFCAB11, EFCAB13, EFCAB14, EFCAB5, EFCAB6, EFCAB7, EFCC1, EFEMP1, EFEMP2, EFHB, EFHC1, EFHC2

Transcription factor: KDM4A (lysine demethylase 4A)
